Organism: Mus musculus
Source: Enrichr library MGI Mammalian Phenotype 2017
Set type: genes associated with a phenotype

Genes (216):
Dmd, Ly6e, Lta, Sos1, Txndc5, Cyb561, Cdh2, Hey2, Hand1, Cacnb3, Sirt1, Tnxb, Steap3, Akap12, Snrk, Bscl2, Itgav, Fes, Gpld1, Prelid2, Fam151a, Ddx54, Gas6, Eng, Gabrr2,
Alg10, Lama4, Pou2f3, Unc119, Fbn1, Qki, Des, Lama5, Ptprb, Lypd6, Bpifb1, Pramel17, Huwe1, Ptpn11, Pdcd1, Jup, Mybpc3, Mthfd2l, Ube4b, Igf2r, Thbs1, Braf, Nrg1, Snrnp200, Dbn1,
Lmna, Kras, Scg5, Myoz2, Npr1, Myc, CSHL1, Fgfr1, Ctdsp2, Hacl1, Cab39l, Tmem100, Cdk9, Ago2, Sptb, Ndufs6, Cdc50b, Ltbp4, Fgf9, Chic2, Ank1, Sgpl1, F3, Ssr1, Cabp4,
Nos3, Fstl3, Med1, Ahr, Ep300, Ctnnbip1, Tcf7l1, Alpk3, Sema4d, Mir1a-2, Trp53, Kifap3, Amer1, Aldh1a2, Peli1, Ssbp2, Gaa, Lancl2, Cacybp, Gata5, Ube2b, Csnk2a1, C16ORF89, Mylk3, Prkab1,
Marveld2, Irx4, Plce1, Gpsm3, Uvrag, Hddc3, Prss1, Ap4e1, Snai2, Pfkm, Ece1, Fkbp1a, Eaf2, Ryr2, F13a1, Sod2, Abl1, Ss18, Flvcr1, Igfbp3, Tph1, Klf15, Speg, Mbd4, Rbl2,
Cdkn1a, Ntrk3, Fgb, Erbb2, Crbn, Ift122, Notch3, Scarb1, Sptbn1, Edar, Mark2, Nppa, Gjb3, Nr1d1, Akap13, Nf1, Dpm2, Cd83, Csf3r, Tnnt2, Actc1, Tbx5, Rassf8, Vegfa, Dot1l,
Raf1, Gkn2, Pde6b, Bmp10, Entpd8, Pla2g4a, Bbox1, Ucn3, Nprl3, Rnd3, Slc25a3, Mks1, Acvrl1, Adam17, Esr2, Nlrp9b, Gjc1, Hbegf, Idua, Tnfsf10, Plat, Dlc1, B3gnt7, Klhdc2, Adamts9,
Tal1, Efemp2, Terb1, Efnb2, Gpr65, Pdgfrb, Fjx1, Gdf2, Rnf10, Ackr3, Myb, Folr1, Grin2b, Tsc1, Cd2ap, Emc8, Lasp1, Csrp3, Ifi204, Dkk4, Pdgfb, Nampt, Msantd1, Ntf3, Traf6,
Asxl2, Nudt19, Amigo3, Cdkn1b, Foxp3, Smyd1, Hopx, Eif2ak1, Spta1, Hoxb, Gpank1, Gpx7, Chrnb2, Arhgef15, Hdac2, Chd2

Gene set: MP:0000274 enlarged heart
